Relations of Homo sapiens HERC2P3 in curated interaction databases, through Pathway Commons

HERC2P3 interacts with PRKN (BioGRID) [PMID 35256949]; VIRMA (BioGRID) [PMID 29507755].